GO term: tRNA methyltransferase activity
Species: Canis lupus familiaris
Database: Gene Ontology annotations
Description: Catalysis of the transfer of a methyl group from a donor to a nucleoside residue in a tRNA molecule. The methyl group can be transfered to the nucleobase or to the ribose group of the nucleoside.
Identifier: GO:0008175
Parent terms: is a RNA methyltransferase activity; is a catalytic activity, acting on a tRNA
Child terms with annotated genes: tRNA (uridine) methyltransferase activity (4); tRNA (guanine) methyltransferase activity (12); tRNA (adenine) methyltransferase activity (4); tRNA (cytidine) methyltransferase activity (8)
Aspect: molecular function
Evidence codes: IBA biological aspect of ancestor; IEA electronic annotation

Genes annotated directly (1):
- TRMT5 (tRNA methyltransferase 5): enables, IBA; IEA

Genes annotated directly: enables, IEA (5):
- BCDIN3D (BCDIN3 domain containing RNA methyltransferase)
- FTSJ1 (FtsJ RNA 2'-O-methyltransferase 1)
- TRDMT1 (tRNA aspartic acid methyltransferase 1)
- TRMT13 (tRNA methyltransferase 13 homolog)
- TRMT9B (tRNA methyltransferase 9B (putative))

Further genes annotated to more specific terms (20):
TRMT10A, THUMPD2, TRMT2A, METTL2A, NSUN6, TRMT10B, NSUN2, TRMT10C, TRMT61A, TRMT1, A0A8I3NFT6, METTL1, TARBP1, TRMT1L, NSUN3, THUMPD3, TRMT44, ALKBH8, TRMT11, METTL8
